GO term: hydroxypyruvate reductase (NADPH) activity
Species: Arabidopsis thaliana
Database: Gene Ontology annotations
Description: Catalysis of the reaction: (R)-glycerate + NADP+ = 3-hydroxypyruvate + NADPH + H+.
Identifier: GO:0120509
Parent terms: is a hydroxypyruvate reductase [NAD(P)H] activity
Aspect: molecular function
Evidence codes: IEA electronic annotation

Genes annotated directly (2):
- HPR3 (D-isomer specific 2-hydroxyacid dehydrogenase family protein): enables, IEA
- AT1G79870 (D-isomer specific 2-hydroxyacid dehydrogenase family protein): enables, IEA
